Raynaud-Claes syndrome
Drosophila melanogaster, Alliance of Genome Resources disease annotations

A syndromic X-linked intellectual disability characterized by borderline to severe intellectual disability, impaired language development, and variable additional features including; behavioral problems, psychiatric disorders, seizures, progressive ataxia, brain abnormalities, and facial dysmorphisms that has material basis in heterozygous or hemizygous mutation in the CLCN4 gene on chromosome Xp22.2.

Identifier: DOID:0112060
Synonyms: CLCN4-RELATED CONDITION; CLCN4-RELATED DISORDER; CLCN4-RELATED X-LINKED INTELLECTUAL DISABILITY SYNDROME; INTELLECTUAL DISABILITY, X-LINKED 49; mental retardation, X-linked 15; mental retardation, X-linked 49
Parent terms: is a syndromic X-linked intellectual disability; is a X-linked dominant disease
Evidence codes: IEA electronic annotation

Associated genes (1):
- ClC-c (Chloride channel-c): implicated via orthology, IEA based on CLCN4 (Hsa)
